abnormally localised gall bladder
Xenopus laevis, Xenbase phenotype annotations

An abnormally localised gall bladder.

Identifier: XPO:0127281
Synonyms: abnormal position of gall bladder

Genes whose perturbation gives this phenotype (2):
- atp4a.L (ATPase H+/K+ transporting subunit alpha L homeolog): morpholino injection PMID:22832275
- atp4a.S (ATPase H+/K+ transporting subunit alpha S homeolog): morpholino injection PMID:22832275
